Organism: Homo sapiens
Source: GenCC gene-disease validity submissions

Genes (1):
- TRIM32 (tripartite motif containing 32): strong (autosomal recessive, Labcorp Genetics (formerly Invitae)) PMID:151322 PMID:251274; supportive (autosomal recessive, Orphanet) PMID:20301582; definitive (autosomal recessive, G2P) PMID:11822024 PMID:17994549; strong (autosomal recessive, PanelApp Australia) PMID:11822024 PMID:31309175; 1 more

Disease: autosomal recessive limb-girdle muscular dystrophy type 2H
Identifier: MONDO:0009683
